Gene list: PMC2683382__F2
Species: Homo sapiens
Database: Harmonizome dataset PFOCR Pathway Figure Associations 2024
Description: Welcome to the neighborhood: epithelial cell-derived cytokines license innate and adaptive immune responses at mucosal sites (Pathway Figure Optical Character Recognition, )
Study: PMC2683382
Link: https://pfocr.wikipathways.org/figures/PMC2683382__F2.html
Set type: pathway
Association: protein-pathway associations extracted from figures in published literature
Measurement: association by literature curation

Genes (9):
IL17RB, TEC, STAT3, IL25, MYD88, TRAF6, IRAK4, TSLP, IL33
